# negative regulation of neurotrophin TRK receptor signaling pathway (GO:0051387)

Organism: Mus musculus
Source: miEAA, GO Annotations indirect mature

microRNAs (16):
- mmu-miR-466n-3p
- mmu-miR-467g
- mmu-miR-297b-3p
- mmu-miR-381-3p
- mmu-miR-21a-5p
- mmu-miR-466d-3p
- mmu-miR-467f
- mmu-miR-133a-3p
- mmu-miR-758-3p
- mmu-miR-206-3p
- mmu-miR-539-3p
- mmu-miR-466e-3p
- mmu-miR-669f-3p
- mmu-miR-669m-3p
- mmu-miR-29c-3p
- mmu-miR-466a-3p
